Transcription factor: HIC2 (HIC ZBTB transcriptional repressor 2)
Species: Homo sapiens
Database: ChEA3, Enrichr query co-occurrence library
Content: the 300 genes that most often appear with the factor in gene lists submitted for enrichment analysis

Co-occurring genes (298):
NCOA3 BHLHE40 ARID3A HOOK2 EGR1 FOS PXDN AURKB SRCAP PDPK1 LRIG1 CDKN1A JUN DDR2 HHAT MYC JARID2 TRAF3 PLAGL2 SOX4 HOOK1 FOSL2 MELTF FEM1C BTG2
DUSP12 EFNA2 DDIT4 ZMIZ1 LCOR ZFP36L1 CEBPB ATF3 SLC2A3 ARID3B JUNB CHD6 KLF4 SMAD7 EPRS1 LDLR TRIB1 NFIB POLR1B PRDM1 FZD9 SMAD3 DNMT1 KLF13 CPEB4
E2F3 ITM2C CHD7 KHSRP FOXO1 FSCN1 FADS1 MYCN GADD45B NFIA ARID1A CHEK2 B3GNT2 NFIL3 HNRNPU VSIG2 MNT CITED2 PHLDA1 ID1 SPRY4 ERRFI1 DLEC1 CTDSP2 POLR1G
GDF15 PIGU TET1 TFRC NR6A1 NFAT5 IRS2 DNPEP PPP1R15A NR4A2 BACH2 RHOB RUNX1 KLF6 ZFHX3 H2AX SLC2A1 IGF1R MIDN SLC7A5 FANCA SH3PXD2A SGK1 EGR2 SLC38A2
LONP1 SPRED1 CCND1 KCNH4 RORA KLF9 AHNAK PKN1 WSB1 MARCKSL1 ID3 CDC25A FOXO3 ZBTB7A AGO2 FASN RREB1 CEMIP2 PTP4A3 PRNP NR4A1 STAT3 LMNA PLK1 DPYSL2
ENC1 BRWD1 HMGA1 DNMT3A KDM6B ILF3 TCF7L1 CDK6 DUSP6 OSER1 GATD3 MKNK2 KLF2 MYBL2 NCOR2 CEBPA KLF5 CCND2 SOX11 INSIG1 IGF2BP1 KLF10 PHGDH ABCA1 TNRC6B
MEF2D CELSR1 KDM5B ACVR2B ARID5B ZFP36 HMOX1 ETS2 ETV5 MLF2 NFIX AKAP12 KIF11 SERPINB8 SRSF1 IGF2BP2 FLNB RAVER1 LMNB1 NAV2 VEGFA NR2F6 CELSR3 CIRBP RARA
PRKCSH LIN28B TOP2A PFKFB3 HMGB2 LITAF BRIP1 BCL2L11 HNRNPD ID2 EZR SMIM29 EPAS1 NOTCH1 TTYH3 HSP90AA1 MAPK1 POU2F1 HECA TXNIP GNPDA1 SP1 PTBP1 MTF2 IGF2BP3
CBX2 TCF7L2 FUBP1 FOXK1 CREB5 BCL6 STAT1 TGIF2 SDC4 EHD1 TSC22D2 TSKU HMGA2 DUSP5 BAZ2A ZMYND8 MCL1 ATXN1 MKI67 PIM3 HSPD1 FGFR1 DOT1L MAFF MOGAT3
MACF1 CBX7 FTH1 MRTFA STMN1 JDP2 GNAS DHX8 CSRNP1 PGAP3 NFKBIA IL6ST SBK1 APOE TNS3 E2F1 FOXP1 BTG1 NSD1 VCL GLS2 AMOTL2 TRIM71 MARCKS CCNF
ZFP36L2 FGFR3 NFIC SEMA6A EPHA4 PLEC ARHGEF2 SLC6A6 SNN SLC20A1 CCN1 REL YOD1 WEE1 IRF2BP2 DDX3X POLR2A ATP2A2 SMARCC1 FN1 PATZ1 MAP1B MAP4K4 THBS1 TEAD1
PITRM1 AFF4 NUFIP2 NDRG1 LFNG ULK1 SLC7A1 EFNB2 ETS1 TNFAIP3 NEURL1 COLEC11 ZBTB10 CUX1 ETF1 DBN1 TSPAN14 SPRED2 NAV1 PLPP3 YWHAZ BRD2 FZD5
